Sertoli-Leydig Cell Tumor
Homo sapiens, Harmonizome dataset DisGeNET Gene-Disease Associations

Link: https://www.disgenet.org/browser/0/1/0/C0206723
Set type: disease
Association: gene-disease associations curated from genetic association studies
Measurement: genetic association by data aggregation from genome-wide association and other genetic association studies

Genes (13):
AFP, AKT1, AR, DICER1, FOXL2, HSD17B1, INSL3, KMT2D, KRT18, LGALS3, MYOG, STAR, VIM
